Gene set: transient bloating WBPhenotype:0000339
Species: Caenorhabditis elegans
Database: WormEnrichr library Phenotypes WormBase 2018
Set type: genes associated with a phenotype

Genes (23):
egl-10, egl-11, egl-9, egl-37, egl-4, egl-14, egl-5, C08C3.7, unc-31, egl-40, egl-8, egl-43, egl-18, egl-6, egl-26, egl-28, egl-12, egl-35, egl-21, unc-16, sdc-1, egl-44, egl-1
